Organism: Sus scrofa
Source: Gene Ontology annotations
Aspect: biological process
Evidence codes: IBA biological aspect of ancestor; IEA electronic annotation; ISS sequence or structural similarity

Genes annotated directly (6):
- LIMK1 (LIM domain kinase 1): involved in, IEA
- SYNPO2 (synaptopodin 2): involved in, IBA
- VIL1 (villin 1): involved in, IEA; ISS
- LIMA1 (LIM domain and actin binding 1): involved in, IEA
- SYNPO2L (synaptopodin 2 like): involved in, IBA
- MTSS1 (MTSS I-BAR domain containing 1): involved in, IBA

Further genes annotated to more specific terms (29):
- A0A287AXW5
- ABL1 (ABL proto-oncogene 1, non-receptor tyrosine kinase)
- ARHGEF10 (Rho guanine nucleotide exchange factor 10)
- ARHGEF10L (Rho guanine nucleotide exchange factor 10 like)
- BAG4 (BAG cochaperone 4)
- CARMIL1 (capping protein regulator and myosin 1 linker 1)
- CCDC88A (coiled-coil domain containing 88A)
- CCN2 (cellular communication network factor 2)
- CDC42 (cell division cycle 42)
- EPHA1 (EPH receptor A1)
- EVL (Enah/Vasp-like)
- FERMT2 (FERM domain containing kindlin 2)
- FHOD1 (formin homology 2 domain containing 1)
- GPR65 (G protein-coupled receptor 65)
- LIMCH1 (LIM and calponin homology domains 1)
- LOC102159063 (profilin-2-like)
- NF2 (NF2, moesin-ezrin-radixin like (MERLIN) tumor suppressor)
- NRP1 (neuropilin 1)
- PFN1 (profilin 1)
- PFN2 (profilin 2)
- PPM1E (protein phosphatase, Mg2+/Mn2+ dependent 1E)
- PPM1F (protein phosphatase, Mg2+/Mn2+ dependent 1F)
- RAPGEF3 (Rap guanine nucleotide exchange factor 3)
- RGCC (regulator of cell cycle)
- RHOA (ras homolog family member A)
- SORBS3 (sorbin and SH3 domain containing 3)
- TESK1 (testis associated actin remodelling kinase 1)
- TGFB3 (transforming growth factor beta 3)
- TGFBR1 (transforming growth factor beta receptor 1)

GO term: positive regulation of actin filament bundle assembly
Any process that activates or increases the frequency, rate or extent of the assembly of actin filament bundles.
Identifier: GO:0032233
Synonyms: up regulation of actin filament bundle formation; up-regulation of actin filament bundle formation; upregulation of actin filament bundle formation
Parent terms: is a regulation of actin filament bundle assembly; is a positive regulation of cellular component biogenesis; is a positive regulation of cytoskeleton organization; is a positive regulation of supramolecular fiber organization
Regulates: positively regulates actin filament bundle assembly
Child terms with annotated genes: positive regulation of stress fiber assembly (30)
